TG(18:1(11Z)/22:5(4Z,7Z,10Z,13Z,16Z)/22:1(13Z))
Homo sapiens, Harmonizome dataset HMDB Metabolites of Enzymes

Link: http://www.hmdb.ca/metabolites/HMDB49538
Set type: metabolite
Association: protein-metabolite associations by manual literature curation
Measurement: association by literature curation

Genes (34):
- APOA1 (apolipoprotein A1)
- APOA4 (apolipoprotein A4)
- APOA5 (apolipoprotein A5)
- APOB (apolipoprotein B)
- APOC3 (apolipoprotein C3)
- APOE (apolipoprotein E)
- CD36 (CD36 molecule (CD36 blood group))
- CEL (carboxyl ester lipase)
- CES1 (carboxylesterase 1)
- CETP (cholesteryl ester transfer protein)
- CPT1A (carnitine palmitoyltransferase 1A)
- CPT1B (carnitine palmitoyltransferase 1B)
- CPT2 (carnitine palmitoyltransferase 2)
- DGAT1 (diacylglycerol O-acyltransferase 1)
- DGAT2 (diacylglycerol O-acyltransferase 2)
- LIPA (lipase A, lysosomal acid type)
- LIPC (lipase C, hepatic type)
- LIPE (lipase E, hormone sensitive type)
- LIPF (lipase F, gastric type)
- LIPG (lipase G, endothelial type)
- LPL (lipoprotein lipase)
- MGLL (monoglyceride lipase)
- MOGAT1 (monoacylglycerol O-acyltransferase 1)
- MOGAT2 (monoacylglycerol O-acyltransferase 2)
- MOGAT3 (monoacylglycerol O-acyltransferase 3)
- MTTP (microsomal triglyceride transfer protein)
- P4HB (prolyl 4-hydroxylase subunit beta)
- PLB1 (phospholipase B1)
- PNLIP (pancreatic lipase)
- PNLIPRP1 (pancreatic lipase related protein 1)
- PNLIPRP2 (pancreatic lipase related protein 2 (gene/pseudogene))
- PNPLA3 (patatin like domain 3, 1-acylglycerol-3-phosphate O-acyltransferase)
- PNPLA4 (patatin like domain 4, phospholipase and triacylglycerol lipase)
- SLC27A1 (solute carrier family 27 member 1)
